# Periventricular Gray Matter Heterotopia

Organism: Homo sapiens
Source: Harmonizome dataset DisGeNET Gene-Disease Associations
Set type: disease
Association: gene-disease associations curated from genetic association studies
Measurement: genetic association by data aggregation from genome-wide association and other genetic association studies

A form of gray matter heterotopia were the mislocalized gray matter is typically located periventricularly, also sometimes called subependymal heterotopia. Periventricular means beside the ventricles. This is by far the most common location for heterotopia. Subependymal heterotopia present in a wide array of variations. There can be a small single node or a large number of nodes, can exist on either or both sides of the brain at any point along the higher ventricle margins, can be small or large, single or multiple, and can form a small node or a large wavy or curved mass. (Human Phenotype Ontology, HP_0007165)

Genes (4):
CPA6 FAT4 DCHS1 H3-3A

Link: https://www.disgenet.org/browser/0/1/0/C1849173
